GO term: biotin import across plasma membrane
Species: Candidozyma auris
Database: Gene Ontology annotations
Description: The directed movement of biotin from outside of a cell, across the plasma membrane and into the cytosol.
Identifier: GO:1905135
Synonyms: biotin import into cell
Parent terms: is a biotin transport; is a vitamin transmembrane transport; is a import across plasma membrane; is a carboxylic acid transmembrane transport
Aspect: biological process
Evidence codes: IEA electronic annotation

Genes annotated directly (2):
- B9J08_004448: acts upstream of or within, IEA
- B9J08_002974: acts upstream of or within, IEA
